Organism: Homo sapiens
Source: Biocyc, Enrichment Map gene sets

Genes (3):
- ADH1B (alcohol dehydrogenase 1B (class I), beta polypeptide)
- ADH1C (alcohol dehydrogenase 1C (class I), gamma polypeptide)
- SORD (sorbitol dehydrogenase)

Pathway: erythritol biosynthesis II
Identifier: PWY-8373
